# inhibition of cysteine-type endopeptidase activity

Organism: Homo sapiens
Source: Harmonizome dataset GO Biological Process Annotations
Set type: biological process
Association: gene-biological process associations from curated gene annotations
Measurement: association by literature curation

Any process that prevents the activation of an inactive cysteine-type endopeptidase. (Gene Ontology, GO_0097340)

Genes (10):
BCL2L12, BIRC2, BIRC3, BIRC5, BIRC7, BIRC8, NAIP, NLRC4, NOL3, XIAP

Link: http://amigo.geneontology.org/amigo/term/GO:0097340
